AMP deaminase activity
Arabidopsis thaliana, Gene Ontology annotations

Catalysis of the reaction: AMP + H2O = IMP + NH4+.

Identifier: GO:0003876
Synonyms: adenylate deaminase reaction
Parent terms: is a adenosine-phosphate deaminase activity
Aspect: molecular function
Evidence codes: IBA biological aspect of ancestor; IEA electronic annotation

Genes annotated directly (1):
- FAC1 (AMP deaminase, putative / myoadenylate deaminase): enables, IEA; IBA
